Organism: Mus musculus
Source: miEAA, miRTarBase mature

microRNAs (1):
- mmu-miR-26a-5p

microRNA set: Lace1
